KEGG_RIBOSOME
Homo sapiens, MSigDB 2026.2.Hs, KEGG legacy pathways

Ribosome

Exact source: hsa03010

Members (88):
- RPS11 (ribosomal protein S11)
- RPLP1 (ribosomal protein lateral stalk subunit P1)
- RPS4X (ribosomal protein S4 X-linked)
- RPL22 (ribosomal protein L22)
- RPL23 (ribosomal protein L23)
- RPL9 (ribosomal protein L9)
- RPL35A (ribosomal protein L35a)
- RPL21 (ribosomal protein L21)
- RPS6 (ribosomal protein S6)
- RPL13A (ribosomal protein L13a)
- RPL27 (ribosomal protein L27)
- RPL28 (ribosomal protein L28)
- RPL10L (ribosomal protein L10 like)
- RSL24D1P11 (ribosomal L24 domain containing 1 pseudogene 11)
- RPS26 (ribosomal protein S26)
- RPS20 (ribosomal protein S20)
- RPL37 (ribosomal protein L37)
- RPS12 (ribosomal protein S12)
- RPS13 (ribosomal protein S13)
- RPL31 (ribosomal protein L31)
- RPL26L1 (ribosomal protein L26 like 1)
- FAU (FAU ubiquitin like and ribosomal protein S30 fusion)
- RPL19 (ribosomal protein L19)
- RPL41 (ribosomal protein L41)
- RPL14 (ribosomal protein L14)
- RPL26 (ribosomal protein L26)
- RPS23 (ribosomal protein S23)
- RPL37A (ribosomal protein L37a)
- RSL24D1 (ribosomal L24 domain containing 1)
- RPL32 (ribosomal protein L32)
- RPL34 (ribosomal protein L34)
- RPL7A (ribosomal protein L7a)
- RPL18A (ribosomal protein L18a)
- RPL3 (ribosomal protein L3)
- RPS16 (ribosomal protein S16)
- RPL4 (ribosomal protein L4)
- RPS3 (ribosomal protein S3)
- RPL35 (ribosomal protein L35)
- RPL3L (ribosomal protein L3 like)
- RPL12 (ribosomal protein L12)
- RPL23A (ribosomal protein L23a)
- RPL7 (ribosomal protein L7)
- RPL10 (ribosomal protein L10)
- RPS17 (ribosomal protein S17)
- RPL5 (ribosomal protein L5)
- RPS3A (ribosomal protein S3A)
- RPL18 (ribosomal protein L18)
- RPL29 (ribosomal protein L29)
- RPL15 (ribosomal protein L15)
- RPL24 (ribosomal protein L24)
- RPS2 (ribosomal protein S2)
- RPS27 (ribosomal protein S27)
- RPS27L (ribosomal protein S27 like)
- MRPL13 (mitochondrial ribosomal protein L13)
- RPS29 (ribosomal protein S29)
- RPL8 (ribosomal protein L8)
- RPL13 (ribosomal protein L13)
- RPS8 (ribosomal protein S8)
- RPS15 (ribosomal protein S15)
- RPS10 (ribosomal protein S10)
- UBA52 (ubiquitin A-52 residue ribosomal protein fusion product 1)
- RPS21 (ribosomal protein S21)
- RPL36 (ribosomal protein L36)
- RPS15A (ribosomal protein S15a)
- RPL39 (ribosomal protein L39)
- RPS4Y1 (ribosomal protein S4 Y-linked 1)
- RPS25 (ribosomal protein S25)
- RPL27A (ribosomal protein L27a)
- RPS24 (ribosomal protein S24)
- RPL17 (ribosomal protein L17)
- RPLP2 (ribosomal protein lateral stalk subunit P2)
- RPL22L1 (ribosomal protein L22 like 1)
- RPS5 (ribosomal protein S5)
- RPLP0 (ribosomal protein lateral stalk subunit P0)
- RPL10A (ribosomal protein L10a)
- RPL6 (ribosomal protein L6)
- RPSA (ribosomal protein SA)
- RPS9 (ribosomal protein S9)
- RPL36AL (ribosomal protein L36a like)
- RPS28 (ribosomal protein S28)
- RPL30 (ribosomal protein L30)
- RPL36A (ribosomal protein L36a)
- RPL38 (ribosomal protein L38)
- RPS7 (ribosomal protein S7)
- RPL11 (ribosomal protein L11)
- RPS19 (ribosomal protein S19)
- RPS27A (ribosomal protein S27a)
- RPS18 (ribosomal protein S18)
